Organism: Homo sapiens
Source: Enrichr library Orphanet Augmented 2021
Set type: genes associated with a disease
Resource: http://www.orphadata.org/

Genes (103):
ADPGK ANXA2R ARHGAP30 ARHGAP4 ARHGAP45 ARHGEF1 BRPF1 BUD13 C14orf93 CCDC22 CD37 CD79A CD79B CIITA CORO1A CSK CXorf65 CXXC1 CYB561D2 CYBC1 DCAF15 DCPS DDX28 DDX39A DEF6
DENND4B DUS2 DUS3L E2F4 EIF3D EIF3G FAM78A GFI1 GLE1 GMIP GRK2 GRK6 HAUS4 ICAM3 IGFLR1 IKBKE IL27RA IL9R IL9RP3 INTS9 KRI1 LBR LIMD2 MAN2B1 MAP4K1
MIF4GD MIIP MSL3 NRROS NUBP1 NUP62 P2RY8 POLR1H PPIH PSMB10 PSME1 QARS RBM38 RELT RFX5 RFXANK RFXAP RGS14 RGS19 RNF113A RNF166 RPA2 RPIA RPL10 RPL13A
RPL18 RPL19 RPS11 RPS6KA1 S1PR4 SGF29 SH3BP1 SHKBP1 SIPA1 SMPD2 STAP1 STX10 TACC3 TEPSIN TMC8 TOE1 TOR2A TOR3A TRABD TRMT2A TTC24 TTC31 TYK2 UBA52 WAS
WRAP73 ZBTB48 ZNF296

Gene set: Immunodeficiency by defective expression of MHC class II ORPHA:572
